rno-miR-3593-3p
Rattus norvegicus, miRDB v6.0

Method: targets predicted by MirTarget, scored from 50 to 100; a score above 80 is most likely real

Predicted targets, score 80 to 90 (20):
- Atg12 (autophagy related 12)
- Ptpn21 (protein tyrosine phosphatase, non-receptor type 21)
- Jade1 (jade family PHD finger 1)
- Smad4 (SMAD family member 4)
- Ankrd17 (ankyrin repeat domain 17)
- Rap1gap2 (RAP1 GTPase activating protein 2)
- Mdga2 (MAM domain containing glycosylphosphatidylinositol anchor 2)
- Jpt2 (Jupiter microtubule associated homolog 2)
- Pank1 (pantothenate kinase 1)
- Fbxl3 (F-box and leucine-rich repeat protein 3)
- Nae1 (NEDD8 activating enzyme E1 subunit 1)
- Cited2 (Cbp/p300 interacting transactivator with ED-rich tail 2)
- Gcdh (glutaryl-CoA dehydrogenase)
- Ets2 (ETS proto-oncogene 2, transcription factor)
- Kcnj6 (potassium inwardly-rectifying channel, subfamily J, member 6)
- Taf3 (TATA-box binding protein associated factor 3)
- Pigs (phosphatidylinositol glycan anchor biosynthesis, class S)
- Lnx2 (ligand of numb-protein X 2)
- Prrg4 (proline rich and Gla domain 4)
- Ak6 (adenylate kinase 6)

Predicted targets, score 90 to 100 (12):
- Ahr (aryl hydrocarbon receptor)
- Cdk19 (cyclin-dependent kinase 19)
- Crebzf (CREB/ATF bZIP transcription factor)
- Ctcf (CCCTC-binding factor)
- Dars1 (aspartyl-tRNA synthetase 1)
- Dhx15 (DEAH-box helicase 15)
- Dyrk2 (dual specificity tyrosine phosphorylation regulated kinase 2)
- Mxd1 (max dimerization protein 1)
- Pfn4 (profilin family, member 4)
- Pkia (cAMP-dependent protein kinase inhibitor alpha)
- Tagln (transgelin)
- Tex36 (testis expressed 36)
